Organism: Homo sapiens
Source: Harmonizome dataset HPO Gene-Disease Associations
Set type: phenotype
Association: gene-phenotype associations by mapping disease genes to disease phenotypes
Measurement: association by data aggregation

Genes (7):
ARSB, COL2A1, EXT1, EXT2, GALNS, GLB1, GNPTAB

Set: myelopathy
Link: http://compbio.charite.de/hpoweb/showterm?id=HP:0002196
